BIOCARTA_PRC2_PATHWAY
Homo sapiens, MSigDB C2, Enrichment Map gene sets

Genes (14):
EED, RBBP7, CBX4, YY1, EZH1, SUZ12, RING1, HDAC1, COMMD3-BMI1, BMI1, HDAC2, PHC1, EZH2, RBBP4
